RNF4 (Homo sapiens): relations recorded in MSigDB transcription factor motif sets

RNF4 has its expression controlled by ESRRA; GABPA; GABPB2; LEF1; SF1.